Nasal Obstruction
Homo sapiens, Rat Genome Database disease ontology annotations

Any hindrance to the passage of air into and out of the nose. The obstruction may be unilateral or bilateral, and may involve any part of the NASAL CAVITY.

Identifier: DOID:9000503
Synonyms: Bilateral Nasal Obstruction; Nasal Airway Obstruction; Nasal Blockage; Nasal Blockages; Nasal Obstructions; Unilateral Nasal Obstruction
Parent terms: is a nose disease; is a Airway Obstruction
Evidence codes: EXP inferred from experiment

Genes annotated directly (1):
- NPY (neuropeptide Y): EXP from CTD PMID:9288221
